Organism: Homo sapiens
Source: DisGeNET, all sources
Class: Disease or Syndrome

Score below 0.1, mostly text-mined (15):
IL6, B2M, CRP, IL10, MYOM2, ALB, CKS1B, MYC, NCAM1, GNE, STAT3, TGM2, TRAF3, RASSF1, RCHY1

Disease: Plasmacytosis
UMLS: C0085663
